microRNA set: GCGUACC
Species: Mus musculus
Database: miEAA, miRBase Seed family mature

microRNAs (1):
- mmu-miR-126b-3p
